Organism: Homo sapiens
Source: Harmonizome dataset GeneRIF Biological Term Annotations
Set type: biological term
Association: gene-biological term associations from literature-supported statements describing functions of genes
Measurement: association by literature curation

Genes (2036):
NOX4, CLASP2, GABRA1, MTA1, B4GALT1, NAT8B, INCENP, NUCLEOLIN, TBC1D24, DAG1, LY96, ACE, FLT3, DMP1, PRKAR2A, FAS, CDH5, ADORA2A, SMAD3, RASA1, PIGR, ARRDC4, PMEL, GC, PSMG1,
FLT4, PIM1, ACHE, ELMO1, MYOC, TLR3, JAK3, CHN1, UBA52, FCER1G, HMBS, NAT8, ABCC8, CR2, NPPB, CAMK2G, STARD3NL, SUPV3L1, CD34, PDCD7, ADM, TSPAN12, LGSN, HCCAT5, STK3,
SLC1A2, CD44, POLD4, SERPINI1, ITPR3, HNRNPD, CD52, PEBP1, TFPI, FANCD2, PROKR2, MIF, RP2, HSF1, MC5R, ALDH2, CRYAA, WAS, PRKG2, FGF9, APBA3, DTL, OPN4, SPG7, WWC1,
COL4A5, HIF1A, SAG, CD200R1, CTSA, POLG, IGF1, DNAJC5, CACNG2, ABCG1, ERVK-6, GLRA1, LIPG, INHA, DBT, CYP2E1, GSN, RIGI, CIT, TRDN, GCDH, MIR155, UGT1A1, RNF113A, ITGA2B,
NPC1, ADAM10, DNAAF4, MYD88, YIPF3, SLC2A1, LGALS3, IKBKG, DDX5, TNFRSF11B, CASKIN1, CPA4, PTEN, ITGB3, KCNQ5, SUCLA2, LMTK2, PTPN6, PIAS2, PTPN1, NES, SLAMF6, MAP1A, IDUA, COPZ2,
HPGD, SEMA4D, ILK, NEU2, CDH2, APOL1, SYTL1, MTHFR, GTF2H2, RPE65, ANXA2, INS, RNF2, FECH, SLC18A2, OFD1, CLSPN, DNAJA3, PTPN22, IL6ST, GLA, SLC16A4, RUNX3, BCHE, PIK3R2,
VDR, MLH1, MPC1, PTCH1, ARPP21, SOST, IL1RAP, SFTPD, TFR2, SLC5A5, ERBB2, PDIA3, PARD6A, KDR, APOC2, IDH1, POR, MMP13, S1PR1, SPHK2, PRNP, CXCL16, MAPK9, CDH1, BACE1,
LAMA2, ARG1, TLR4, MATN3, TMPRSS6, LIPN, ATG3, FANCE, THAP1, ADH1B, RELN, SPARC, ALYREF, TIMP2, BSG, LIPH, SERPING1, YWHAZ, POLH, FANCM, COIL, REG4, NHEJ1, PILRA, ADRB1,
DIABLO, BACE2, ALOX12, GABRA5, RFC1, TNFSF12, LTF, CERT1, SYT2, CUL3, BAD, PAH, MORF4L1, CD160, CLEC7A, RPS6KB1, MCM9, PRTN3, MYO10, PDZK1, ADORA3, TSHR, GYG1, NRN1, NFATC1,
CCK, RAB8A, FGF21, FLT1, LCT, SEC14L1, ATRN, SH3TC2, ANGPT2, ADORA1, CD163, HDAC6, ESR1, CHP1, SEPTIN9, MC4R, NCOR2, PFDN5, CHMP3, F9, AKAP3, TP53BP1, AKT2, ATP7B, RILP,
ADA, ECE1, FOXF1, FKBP14, KCNN4, LRAT, HYAL2, FGF1, SMS, ALKBH1, FGFR3, FOXO1, DCN, PLXNC1, SIRT1, INSIG1, SDC1, IL15RA, EEF1A1, IMPDH1, SERPINH1, RNASE3, HSPB2, H1-5, DELEC1,
UBB, KCNC3, TJP2, IGFBP3, MAPK8, LRP12, MCOLN2, PRKG1, HIRIP3, CYP2A6, TAF5, SUFU, PTPA, MMACHC, RELA, CARD9, CILP, CLASP1, CCNA1, COL4A3, P2RX2, DAZL, CYSLTR2, RAPSN, TREM2,
IL2RG, THRB, SMYD2, ATP2A2, EGLN1, RAB7A, CNPY4, PALB2, DUX4L1, LACC1, PXN, ACP1, RAB6A, STAT5A, CDK5RAP2, SMAD4, GSTP1, CDK9, DRD1, JUND, ATG16L1, LRP1B, ARF6, CX3CR1, OBSL1,
MYH9, EAF2, CCN2, PNLIP, CFTR, XRN2, FIGLA, TRIM5, ICAM1, INPP5E, MPLKIP, IL33, TBXT, MAP2, MUC1, ATP1A2, CDCA8, C3, MMP9, ZBTB17, NLGN3, WASF2, CASP3, INF2, ZNF703,
KRT85, ESR2, PAK4, IREB2, STC2, UBE2E1, MAP2K7, MAVS, RUVBL2, BDKRB1, USP1, CRYAB, NUDT5, G6PD, ARHGAP31, ENOX2, CHGA, ING5, INPP5B, YIPF4, SMN2, HSPB1, HSPA1B, CABYR, COMT,
HLA-E, NR1I2, ABCD3, PRMT6, PAX9, STAU1, ZNF365, RSU1, KCNMB1, TACR1, PINK1, SLCO2B1, PRF1, AURKB, SEPTIN11, MRE11, GPR143, GABRR1, RNLS, SUN1, FOXP3, NUP210, GP1BB, HK1, ALG14,
GJC2, PAFAH1B2, PIGK, GMNN, FCGR2A, CDKN2A, SLC45A2, TMC1, MCIDAS, GRB2, THSD7A, DDX39B, ALOX12B, ZFYVE26, SOD2, NR3C2, GCM2, SMPD1, TP73, E4F1, CTBP1, B2M, RHOG, PCARE, SORCS3,
HTR3B, IRF7, IMPG2, GZMB, BDNF, ZXDA, NIPA1, SF1, CYP19A1, GSK3A, ST14, RNASE2, DOCK8, CD3E, CCND1, LOXHD1, DCTN1, C9, FCN1, ALS2, KLHDC1, MLPH, SPTB, BNIP3, MAEA,
CYP2J2, GFER, FCER2, HADH, CHM, TPK1, KCNE4, ARG2, GTF3C3, P2RX5, SORT1, RET, TLR2, TNF, SERPINA1, CLCN4, TULP1, RRM1, PCBP1, MTM1, MYH10, LGALS8, SMG1, MAK, ADRB2,
RIC8A, VRK1, APH1B, POMC, ALCAM, DGUOK, TET2, PDXP, ZXDC, PDE6D, GBF1, SHC1, RARB, IGHE, HPSE, SRR, TUBB1, NR0B1, VEGFC, CD82, GABRG2, HLA-G, ALAS2, NEB, KLK3,
CR1, CCL5, DDX39A, IL6R, OLR1, GRIK2, TRPM4, LORICRIN, FOXE1, SEC13, GDF15, CALCR, SLC7A5, SPG11, HBEGF, TGM2, CAGE1, KCNE1, APOA1, IL7, FOXC2, CCL2, DEFA5, ADCY7, NYX,
EPS8, POMGNT1, PPP2R2A, MIR107, PRKCQ, PRKAA1, EPRS1, MEF2A, TPI1, ARSA, TSC22D4, KCTD11, UGP2, HAX1, VAPB, SOX10, IGL, CASP8, RAD18, LALBA, SEPTIN7, MMP3, STIM1, DMPK, FLT3LG,
FYN, SPRY2, TRB, ADIPOR2, PRKCZ, SQSTM1, SEC24C, PRG4, MAPKAP1, CTSH, MAD2L2, ERN1, ABCA4, POLB, AIF1, ARL4D, PAFAH1B1, RIPK1, NEUROD1, KRT1, MUSK, RAPGEF3, PCGF2, DHRS4, DHCR7,
ACP5, TNFRSF10A, SPP1, PROK1, MAP3K7, ZNF268, AQP1, ITGB4, SRP72, PMAIP1, HTR3A, C1QL3, ALOXE3, REN, FOXC1, CTRC, FRMD7, TOM1, LEP, CCKBR, APEX1, CLIC2, PTH, PTTG1, GCNT1,
MYL2, MARK2, NR0B2, MIR382, ESYT3, AHSG, NOS3, TNFRSF8, BRCA2, ASRGL1, FLOT2, HEXB, ST6GALNAC1, CCR2, FUT1, FHIT, EAF1, IL6, PSEN1, IL1A, CSF1R, MIRLET7C, MMP2, TGFB1, RPLP0,
JUN, MALT1, RAB38, TPSD1, ANGPTL4, MMP8, PRKCG, MED12, GSDMA, SLC6A3, CA2, IL1B, SFMBT1, SPI1, STARD3, CYP21A2, LAMB3, CUL7, APAF1, CD36, GLP1R, CYLD, AR, E2F1, CTSZ,
FOSL1, IQGAP1, NANOG, BLTP3B, PTGES3, FSHR, BIRC5, GJB6, COL1A1, STIP1, TRAF4, MCL1, DICER1, H3C15, STK11, NFKB2, GYPA, GUCA1B, DLL1, NHERF2, RNF11, CXCR2, CEP164, NR2C1, MYC,
RGS2, PRC1, TOMM34, CD40LG, DNASE1L3, NHERF1, HSPG2, CYTH2, CFL1, KLHL9, PLPP3, G6PC1, SYNGAP1, CCP110, MKI67, EXPH5, CACNA1A, TNFRSF14, CAMKK2, TRPC3, DEFA6, CLIC1, CTCF, GCKR, NOS2,
IL3, TTBK2, BPIFB6, PRG2, ALG2, DNAJC10, SPRED2, CGAS, CD3D, CFHR1, TRPC6, VDAC1, GLI3, HINT1, MIR122, LRP1, ID3, CEP250, NACC1, HBB, CLU, CNOT11, PPIA, IFT80, COL2A1,
ABL1, TECTB, PTPN2, SUZ12, IFT74, CYP1B1, MMP17, CYP24A1, ACSM1, TRPS1, MIR30A, IFT81, LNPEP, HLA-B, SYTL5, SFTPC, PROM1, GATA1, PBX1, AP4E1, ENG, MIR99A, SCNN1A, S100A7, ANPEP,
BRCA1, SHANK3, DRD2, PML, APLN, FTMT, PSME3, PLIN1, LRP8, IL18, CYP17A1, PPP2CA, LIFR, QRFP, RHOT1, WNT4, BID, CD8A, ISG15, GRIN1, IGK, MAPK3, TAFAZZIN, MMP12, COX6A1,
ERBB3, DOHH, POU5F1, IGSF1, DNAH11, HCG22, PKD2, STAT1, ACVR1, TRPM1, SCN9A, VRK2, SHH, ROCK1, CYP27B1, C1GALT1, MYBBP1A, TECTA, UMOD, FGA, HSD17B3, CASP2, IMPA2, PAX4, HAMP,
TGM1, PTK6, TOLLIP, CPA6, MCFD2, SLC3A1, PRPS1, ALAD, FAN1, HDAC8, RSPO4, CCNE1, SPTBN2, BST1, SERBP1, DCPS, RHO, CHEK1, PRPF3, GPR55, DOCK7, MAP1B, ABCG5, ACAN, CDK2,
ATG14, MMP7, KCNH2, TRAPPC11, MFGE8, DDB2, BCL2L1, CMTM8, UBR5, CDH23, PCSK9, AGRN, BPIFB2, S100A9, GGT1, SRC, KSR1, HRAS, RAB31, ZMPSTE24, IFNAR1, SMARCA4, F2R, NOX1, NEU1,
ERBB4, OGG1, PROK2, HGF, CDH3, PIGT, TLN1, F13B, BCAT2, REV1, KAT2A, LRP6, RORC, GH1, LMAN1, KLF6, RXRA, HBG2, SERPINF1, GNRH1, ROPN1, PI3, IL2RB, HCK, RIPK4,
LILRA4, SPINT2, MOV10, THRA, PHB1, BRD2, FKBP4, TNFSF13B, ABCG2, PDIA2, CUL2, SPRED1, ATXN3, PLP1, BHLHE41, NKX2-1, TPH1, CASP9, NEU4, HMGB1, PLG, MST1R, ESYT2, UBE2A, VHL,
FIG4, HAP1, EDN1, PTGS2, XRCC3, PAX6, NOTCH1, SMYD3, ANGPT1, F13A1, CNOT10, BAX, CPOX, HVCN1, SLC40A1, TWIST1, RFX5, PSIP1, DLG4, KLK1, IL13RA2, BHLHE40, ELAVL1, RMND5A, CYBB,
EGR1, PAEP, CLDN2, XPA, SIRT3, DHRS2, RRAS, MKLN1, CXCR1, MYCN, PF4, KCNIP2, TRPC1, GFAP, LAMA3, MAPK1, RBM20, ADRM1, EDAR, IL10, ERP44, IFN1@, BCL6, SIGMAR1, AGTR2,
CEP290, EEF1B2, JAG1, NPC2, CTLA4, NUP98, PDCD10, RHOQ, RGS14, PLXNA3, NDRG1, SSB, P2RX3, NABP2, TXN2, GSTT1, ARRDC3, FSHB, KCNE3, CYP2C9, FMO3, DMC1, CTSL, LCK, PRDX5,
TBC1D1, MIR34A, MASP1, GATA4, RUNX2, PLCB3, C1S, SPINK1, PRL, SLC25A24, HSPB8, KLF1, CRTC2, ADGRL3, RHOA, SPTA1, NPR1, KCNJ5, TFE3, TGFBR1, UBE2B, CYP1A2, EIF2AK3, ATP6V0E2, SYTL3,
CAPN2, TCF7L2, CYP1A1, TEK, BDKRB2, SREBF2, TNFSF11, CHRNG, EPB41, FASLG, RRAD, DAZ1, MDM2, NR2C2, NR1D1, MECP2, TSC1, CYBA, BEST1, CHRM1, HGFAC, PDX1, MAPK4, CLDN16, MIRLET7A1,
HLA-A, HBA1, CXCR3, EIF4EBP1, UBA2, SNRPA, IL1R2, CYP2C8, RAD23B, RP9, NFS1, CNTNAP2, VIPR2, PPID, FCGRT, TNFRSF13B, OTOF, HEXIM1, SELP, NCSTN, ACO2, BIRC2, IFNGR1, MAP2K1, HDAC1,
TNFSF13, HMMR, KLK4, AGXT, TWIST2, P2RX7, PPP1R11, UCHL1, FNBP1L, VIM, PTPRK, IRGM, IL17A, ATAD5, TYR, GJB1, ADARB1, APLNR, PARP1, GABARAP, C12orf57, EZH2, DDHD2, KCNT1, KLB,
SEC16B, NECTIN4, SNCG, RNPS1, CSTA, RAB27A, LTBP2, SLC11A1, TRERF1, CFP, NPM2, BBS2, EGFR, PPP1R12A, RYK, FOXM1, UBTD1, MYH6, APH1A, OPTN, FCER1A, H2AX, CRYGS, OCA2, EXT1,
MNS1, HSPB6, RFXAP, CNR2, SEPTIN3, RBL2, PES1, SLC5A1, GDAP1, L1CAM, MEFV, DYT21, IFNB1, HR, CNNM2, RIPK3, AP5B1, IRF8, SNAI1, FABP7, MAZ, SLC1A1, DUSP6, NONO, SGCA,
TNFAIP3, HTT, NOD2, EN2, ATM, LMO1, KCNIP1, CTTN, KCNV2, MMP14, FAP, NRAS, AKT3, MAP2K4, FANCC, AMH, ADIPOQ, RARRES2, AKAP9, SNRNP70, CXCL9, ITGAM, PRKN, XYLB, FCAR,
PKD2L1, REST, PPBPP1, MSR1, TRIM21, IGFALS, SLC34A1, SPINT1, SNRNP200, KDM1A, GZMH, P4HB, ABCB1, ANXA1, CLDN7, ADAR, RPA4, APLP1, DHRS4L2, PODXL, MTERF1, OCLN, GEMIN2, LRIG1, GBE1,
RAD52, HFE, KCNA5, HJV, RD3, ACP3, MGAT2, KIF24, MGAM, KCNA3, BHMT, RAD51, CRP, PMP22, COL1A2, SLC1A3, TIMP3, SMN1, AHR, KCNJ2, ZBTB32, RPS6, ITGB1, NOP56, GARS1,
RUBCN, UCP1, H2BC1, BOC, SEMA3D, PCSK5, TREM1, UBR4, GABRB3, PAPSS1, GBA1, CSNK1A1, AS3MT, TFRC, CDC34, U2AF2, HNRNPA1, ARFGAP1, TH, PPP3CB, MTRR, IL4, CHST1, GNRHR, IFIH1,
ECT2, UBTF, CDSN, CCDC8, ARID3B, SPTBN1, ELF1, DOK7, A2M, HP, KIF14, S100A1, MYH14, CCL4, MIR200C, CST3, THBS1, CHRM2, ESYT1, UBE2D1, HTR2C, AFF4, SORL1, FOXO3, PPP1CA,
CXCL8, NOL8, KMT2A, PLPP2, TSEN54, PMS2, CSTB, FKTN, FHL1, TTPA, TOP1, BMP4, UBXN7, COL3A1, CYP11B2, ACTA1, TAP1, SMOX, NT5C2, TJP1, FAIM, RASSF2, RBM17, MIR19A, SMPD3,
TTR, LINC00474, FGF3, CHMP4B, UTRN, CD46, POMT2, TPO, ISCU, HOXD13, ELANE, IGFBP5, TNFSF10, ANTXR1, PCSK2, COL18A1, NR2F2, PTP4A3, CD1E, AKAP13, AVPR1B, GNAI1, CLCA1, NFKB1, UCHL5,
ANXA11, MAX, CABP7, PDGFRB, STK39, TRIM28, TBX5, CD58, YBX1, IFI16, POMT1, CXCR4, LIG1, PTPN11, ACO1, ATR, IQGAP2, NR2E3, ARMC8, MAT2B, S100A7A, ENAM, HMGCL, TPT1, FADD,
RACGAP1, POLG2, NCOA2, UBQLN1, TSC2, GAA, LBP, ZNF644, PLD6, CFB, ARL4C, CDC42, GSTM1, GDF11, CEP350, CXCL10, IL2, GJD3, MBL2, LMNB1, CDC25A, PARD3, NCOA4, CYP11B1, SLC4A1,
NABP1, SYTL4, KITLG, XRCC4, SERPINC1, ITSN1, IFNG, TARDBP, CAV1, BSCL2, FUS, ABCC1, CLCA2, HLA-DQB1, GABRB2, DEK, STK17B, NQO2, F8, OPRM1, TMEFF2, CD14, DNAJB6, SEMA5A, CRIPTO,
OXSR1, MPO, TRAF6, TNC, CD99, EPB42, CALR, ETFDH, RPS6KA3, RHOC, MYO9A, LYN, MSH2, APOA4, S100A5, EMP2, HSP90AA1, GDF2, SEMG1, BLZF1, GHRHR, NR3C1, MAGEA4, VPREB1, P3H1,
LEPR, ASIC1, KRAS, SCO1, F10, EGF, ACYP2, ADAMTS13, OGA, MASP2, ATXN1, SLC6A4, CD1D, GNA12, POT1, KLK8, KARS1, HNF1A, BGLAP, SERPINB5, STAT2, TNFSF9, EFNA2, SLC18A1, VEGFA,
ACVR2B, RCC2, PLEKHB2, ANXA7, FSCN1, APC, TAF1, DYNC1LI1, LHCGR, UNC5B, APCS, CD247, KRT15, DCXR, MTOR, RDH16, CD63, BCL11A, LTBP1, CHRNA7, LPAR6, CANT1, TNFRSF1A, PKD1, CREB1,
PRDX1, RNF31, POSTN, VAMP7, NF1, TADA2B, KLK14, CLPX, MIR199A1, LAT, PROS1, CTDP1, RNF41, MSLN, LTK, PRKAB1, ASPH, MYB, GJA5, SNX9, DFNA18, GPRASP2, YTHDC2, CD74, ALB,
ASAH1, CSNK2A1, SMARCA2, TF, ESPL1, STOML2, HNF4A, ZP1, KCNK4, AXIN2, LGALS1, AGER, ABCE1, PON1, DAO, FHL2, C1QBP, DOCK2, HOXD9, NQO1, PKM, SNCA, USP28, TFF1, LACRT,
TSC22D2, GIT1, KCNH1, RPS2, ADORA2B, RIPOR2, KCND2, DRD3, USP4, PCBP2, AIMP1, CNN1, CDKN1B, PRKCD, F11R, XIAP, NLK, CKB, DSG4, CD200, PHLDB2, AVPR2, CFI, CCL3, CRHR1,
FAH, TLR9, LDB3, FYRD1, MICA, VCP, CSF2RA, RHOT2, SFN, EGR2, MNX1, CFLAR, EFNB2, PFDN2, AKT1, PPARG, U2AF1, AGTR1, ACE2, UBE2I, PRKAG1, HNF1B, CAPN1, BIK, CPT2,
GNAS, RPGR, UNG, DYRK3, AHCY, KIF23, APBB1, RECQL, TACSTD2, DNMT3B, RANBP9, FGFR1, PEA15, ADAM15, RACK1, TXN, EPHA7, GUCA1A, DPP4, CLEC11A, FXN, TOMM70, F5, TYMS, TPP1,
BST2, DRD4, PLAU, NCR3, PPP1R7, PRLR, TYK2, HSPB3, FAT1, CENPA, CD86, STRA13, ABCD1, MCOLN1, ADAM17, CTSW, APP, TOR1A, BLNK, WDR48, MYO7A, IST1, STRN3, ALG13, NCF1C,
GBA2, CALU, EXO1, SRA1, ISCA2, CEBPB, TNFRSF1B, TUT1, GLI1, NMRAL1, SRSF1, MAP1LC3A, DMD, MBTPS2, ITGAV, VAPA, CBS, WDR5, HEPN1, ARRB1, SOX17, ADAMTS1, ID1, HSPD1, CXCL12,
PRKD1, CAMK4, PDGFRA, GGPS1, CGA, NCKIPSD, MAF, ACD, MAPKAPK2, BRAF, S100A16, CSN2, MAP2K6, IFNAR2, GJA3, KCNMA1, KCTD15, DFNB40, ANOS1, SAT2, HLA-C, PPIB, DGAT1, GGCX, F7,
SYTL2, TP53, HSPA8, ZAP70, POLD3, GRHL2, LAMC2, RCN1, F3, RPGRIP1L, WDR45, KCNK2, SLC44A2, TGFA, CAMK1, EPCAM, ADAM12, KIT, DHRS4L1, ABCA12, PDLIM7, C4B, GJB2, CUL5, TUBB4A,
CDH17, WRN, ABCG8, PDCD6IP, ARF4, ROR2, TP63, TXNIP, MCOLN3, COX17, TERT, PDCD4, SFTPB, FIS1, SFTPA1, ITPRID2, GM2A, SEMG2, TGFBI, CKM, FH, PLXNB1, ELOB, EZR, DES,
ARL13B, NISCH, IL15, SNRPB, CDK7, PRPF8, MIA, IRF3, NLRP3, MIR499A, DNMT3A, ANKK1, FEN1, GTF2I, RB1, CREB3L4, RBM10, ENTPD1, CD4, ZG16B, WNT9A, AFP, ABCA3, BBC3, C1GALT1C1,
APOA2, STAT4, CASP10, CEL, GNLY, POLR2A, IL2RA, OSMR, MAP2K2, NDC80, CTSK, SCRIB, CYP3A4, PARK7, NLGN4X, ALAS1, DLL4, RBX1, STX6, CTSD, PRPH2, CRYBB1, XYLT2, FMNL1, MGMT,
CDK4, CSPP1, PLTP, ELOC, KPNA2, MED1, MESP2, DNMT1, PIN1, RTN1, CASP7, RRM2B, H4C16, TMEM43, PSMG2, LYZ, MRC1, PIK3R1, PAK3, TTN, TSC22D1, CHD8, RPS19, CAV3, GPX4,
C9orf72, GCG, PDE4A, KEAP1, CGB3, CD40, MYH7, FN1, AHRR, FBN1, SERPINE1, CADM3, SCN5A, SLC6A6, AXIN1, CSF1, JAK2, PCNA, EPM2A, CASR, ADAM28, AZIN1, UBE2N, FBN2, SLC9A1,
IGHMBP2, NFE2L2, SUN2, MTTP, CATSPER3, CDHR5, RXFP1, STX16, COL6A3, ASL, CTNNA1, CDHR2, CYP11A1, CLDN12, ARHGAP21, CASP6, SOD3, KAT5, CCR5, SOX2, MAPK14, TPP2, PPARD, ARNT, FMR1,
BCR, CATSPER4, APOH, IAPP, HTR4, F2, NRROS, ITGA5, ARFGEF1, TGM5, FOLH1, COL4A4, CHRM3, CFH, AMBP, HCFC1, NOX5, IL13, PLA2G2A, AGO3, CD69, HTRA1, MAPT, CENPS, ABCB4,
SPAST, HSPA5, TIMP1, MGLL, LAS1L, FBLN5, TNFRSF4, CNTN1, RAB11A, SREBF1, TPMT, SPNS2, MUC2, PTH1R, ERCC4, PHB2, KIF1A, SLBP, TNNI3, OMA1, LUM, SSBP1, SEPTIN2, ADRA1B, PLAUR,
SYK, UBQLN2, VAV1, MTRFR, CCL1, QPCT, RAN, ISCA1, RAF1, IL23A, WIPF1, MRFAP1, ITPR1, PPP1R2, CA9, ZG16, H2BC21, SLC26A4, PSMB1, GUCY1A1, CUL1, STAT3, ADAP1, ADAM9, CSNK2B,
FLNA, P2RY4, CYP3A5, LRRK1, SCG5, F2RL2, SLC6A2, CA7, LRRK2, DDB1, WARS1, NPHS2, SFPQ, RAD23A, NDEL1, ARRB2, HCN4, CYBRD1, SGTA, ITM2B, SAMHD1, HNP1, KIR2DL4, MIR200B, GLB1,
NUDT1, CANX, BLM, ITPR2, FES, BIN1, CNKSR2, ERG, VWF, ITGB2, BCL2, MET, PRSS1, NDE1, ORAI1, BMP2, IRF1, AGPAT2, FAM161A, IDE, SLC47A1, UCK1, MEN1, CYGB, CPM,
SMCP, CORO7, PRKAA2, PRKAG2, CAMK2A, TMPRSS4, CUL4A, AQP4, HMOX1, BLVRA, ADSL, CHMP4A, ELN, HPX, MMP1, RDH12, CDKN2C, ENPP2, ARL4A, SOD1, HLA-DRB1, PPBP, NCR1, JAZF1, RGS16,
NELFE, AFF1, IQGAP3, LMNA, TNPO1, SCN1A, GSK3B, PPM1A, KCNQ1, NPR2, HTRA2, HSPA4, CEACAM16, TBCE, NFASC, SULT2B1, CEP43, TERC, STAT5B, XPC, CYP2S1, AHNAK2, IL12A, CPB2, KCNH5,
GCK, UGT1A9, TLR1, ITGAL, TEX19, BARD1, APOE, P2RX6, MCAM, HMGCR, MC3R, NTN4, ESRRB, CLIC3, ADAMTS4, YTHDC1, BTRC, GABPA, IYD, TRPV4, CTNNB1, ANKRD27, DNAJC3, PABPN1, IGF1R,
ITGA6, XBP1, GRIA2, GABBR1, GALNS, PLIN2, TBXA2R, ANKRD26, DEFB1, IL1RN, PROX1

Set: form
